Joubert Syndrome 28
Danio rerio, Alliance of Genome Resources disease annotations

A Joubert syndrome that has material basis in homozygous or compound heterozygous mutation in the MKS1 gene on chromosome 17q23.

Identifier: DOID:0110997
Synonyms: JBTS28
Parent terms: is a Joubert syndrome; is a intellectual disability
Evidence codes: IEA electronic annotation

Associated genes (1):
- mks1 (MKS transition zone complex subunit 1): implicated via orthology, IEA based on MKS1 (Hsa)
